Gene list: sprouting
Species: Homo sapiens
Database: Harmonizome dataset GeneRIF Biological Term Annotations
Set type: biological term
Association: gene-biological term associations from literature-supported statements describing functions of genes
Measurement: association by literature curation

Genes (63):
AGTR2, ANGPT1, ANGPT2, APP, BACE1, BMP4, C1QA, CDH5, CLIP1, CTBP1, DLL1, DLL4, EPHB4, ETV6, FBLN7, FGF1, FGF10, FGF16, FGF2, FLT1, GC, GRIA1, GRIA2, GRIA3, GRIK1,
HDAC5, HIF1A, HLX, HMGB1, IQSEC1, ITGB1, ITGB1BP1, ITGB3, JAG1, JMJD6, KDR, MAPK1, MAPK3, MMP1, MMP14, MYL2, NEUROG2, NOTCH1, NTN1, PDGFRB, PFKFB3, PIM3, ROCK1, ROCK2, S1PR1,
SARS1, SHROOM2, SLIT2, SPRY2, STC1, STC2, SV2C, SYNJ2BP, TNF, UQCC1, VASH1, VASP, VEGFA
